Gene set: GFI1B-20887958-HPC-7-MOUSE
Species: Mus musculus (genes given as human orthologs)
Database: Harmonizome dataset ChEA Transcription Factor Binding Site Profiles
Study: PMID:20887958
Set type: transcription factor binding site profile
Association: gene-transcription factor binding site profile associations from low-throughput or high-throughput transcription factor functional studies
Measurement: association by data aggregation

Genes (1768):
AAGAB, ABCA3, ABCC1, ABCG1, ABHD13, ABHD14B, ABHD15, ABHD17B, ABI2, ABL1, ABLIM2, ABRAXAS2, ACAA1, ACADSB, ACBD3, ACBD4, ACBD5, ACBD6, ACOD1, ACOT4, ACSF3, ACSS2, ACTN1, ACTR3B, ACTR8,
ACVR2A, ACVR2B, ADAM10, ADAMTS10, ADAMTS6, ADAT1, ADAT2, ADCK2, ADCK5, ADCY3, ADD3, ADGRL1, ADH5, ADIPOR1, ADK, ADPGK, ADRM1, AFF1, AGAP1, AGBL3, AGBL5, AGFG1, AGK, AGPAT1, AGPAT5,
AHDC1, AHSA1, AK1, AKAP13, AKAP8L, ALDH9A1, ALG14, ALKBH5, ALKBH7, AMBRA1, ANAPC10, ANKHD1, ANKLE1, ANKLE2, ANKMY2, ANKRA2, ANKRD16, ANKRD40, ANKRD54, ANKRD9, ANKS1A, ANKZF1, ANO6, ANP32A, ANTKMT,
AOX1, AP1G1, AP3B1, AP4M1, AP5B1, AP5Z1, APBB1IP, APOA1, APOBR, APOE, ARHGAP1, ARHGAP30, ARHGEF1, ARHGEF11, ARHGEF2, ARHGEF4, ARID1B, ARID3A, ARID4A, ARID5A, ARL1, ARL15, ARL4D, ARL6IP5, ARL8A,
ARL8B, ARNT, ARPC2, ARPC5, ARPP19, ARRB2, ARSG, AS3MT, ASB15, ASCC2, ASCC3, ASF1B, ASIC4, ASPNAT, ATAD2B, ATAT1, ATG101, ATG4B, ATG4C, ATG9A, ATIC, ATL1, ATP10A, ATP13A2, ATP2A3,
ATP5F1D, ATP6V0A1, ATP6V1B2, ATP6V1C1, ATP6V1G2, ATPAF1, ATRAID, ATRIP, ATXN2, AURKAIP1, AXIN1, AZI2, B3GAT2, B3GNT1, B3GNT9, B4GALNT1, B4GALT3, B4GALT7, BABAM2, BAG6, BAHCC1, BAIAP2, BAMBI, BANP, BAP1,
BBC3, BBS10, BCAR3, BCL10, BCL2L11, BCL7B, BCS1L, BEND3, BHLHE40, BICD1, BIRC5, BIRC6, BIVM, BLTP3B, BMPR2, BOLA3, BORCS5, BPHL, BPNT1, BRCA2, BRD9, BRPF3, BTBD19, C12orf60, C16orf54,
C1orf35, C1orf52, C1QTNF3, C2orf69, C4orf33, C6orf120, C6orf47, C8orf33, C9orf43, C9orf50, CAB39, CALHM2, CALM1, CALR, CALU, CAMK2G, CAMKK1, CAMKK2, CAMKMT, CAMLG, CAMTA1, CAPG, CAPN10, CAPZB, CARM1,
CASD1, CASP3, CASP7, CASP8, CASP9, CASTOR1, CATSPERD, CBFB, CBX3, CBX8, CC2D1B, CCDC126, CCDC134, CCDC138, CCDC142, CCDC159, CCDC18, CCDC59, CCDC6, CCDC71L, CCDC78, CCDC88A, CCHCR1, CCND3, CCNG2,
CCNJL, CCNT2, CCPG1, CCR10, CCR2, CCT7, CD101, CD164, CD244, CD274, CD320, CD3E, CD48, CD81, CDC16, CDC25A, CDC37, CDC7, CDCA3, CDCA7, CDHR4, CDIPT, CDK19, CDK6, CDKN1A,
CDT1, CEBPA, CEBPD, CELF1, CELF6, CELSR3, CENPL, CEP250, CEP55, CEP95, CERCAM, CERS2, CERS4, CFAP206, CFAP58, CFAP70, CFL1, CFLAR, CHAMP1, CHCHD1, CHCT1, CHD9, CHMP6, CHORDC1, CHP1,
CHRAC1, CHST12, CHST8, CIAO3, CIC, CIPC, CISH, CITED2, CKS2, CLASP1, CLCN2, CLCN7, CLEC4D, CLEC5A, CLHC1, CLIC1, CLK2, CLK4, CLN5, CLPTM1L, CLUH, CLVS1, CLYBL, CMPK2, CMTM3,
CMTR1, CNNM2, CNOT11, CNRIP1, CNST, CNTNAP1, COA8, COG2, COL11A2, COLGALT2, COPA, COPS7B, COPS8, COQ10B, COX14, COX20, COX5A, COX5B, CPT1C, CRB3, CRCP, CREB1, CREB3, CREG1, CRIM1,
CRTC2, CRYZ, CRYZL1, CSDE1, CSPP1, CSRP1, CSTF2T, CSTF3, CTBS, CTC1, CTCF, CTDSP1, CTDSPL2, CTNNA1, CTNNB1, CTR9, CTSA, CTSE, CTTNBP2NL, CTU2, CTXN1, CUEDC2, CUL2, CUL4A, CUL7,
CUTC, CUX1, CWC15, CXXC5, CYB5B, CYB5R1, CYP20A1, CYP2W1, CYP46A1, DAPK1, DAZAP2, DBNL, DBT, DCAF10, DCAF13, DCAF8, DCP1A, DCP2, DCTD, DCTN5, DDAH2, DDIT4, DDOST, DDX11, DDX31,
DDX5, DDX51, DDX55, DDX59, DEDD, DEF6, DEF8, DENND1B, DENND3, DENND4B, DENND6A, DEPDC1B, DGKD, DGLUCY, DHRS13, DHRS3, DHX16, DHX8, DIMT1, DLGAP4, DLK2, DLST, DMRTA2, DMWD, DNA2,
DNAAF1, DNAAF10, DNAAF5, DNAJA1, DNAJB12, DNAJB2, DNAJB6, DNAJC11, DNAJC30, DNM3OS, DNMT3B, DNTT, DNTTIP1, DNTTIP2, DOCK3, DOCK4, DOCK8, DOHH, DOP1A, DPCD, DPM1, DPP8, DRC3, DRC8, DRG2,
DROSHA, DSTYK, DTWD1, DTX4, DUS2, DUS3L, DUSP2, DUSP4, DUSP6, DUSP7, DUT, DVL1, DYNLT1, DYNLT2B, E2F5, EAF1, EBI3, ECHDC1, ECI1, EEA1, EEF1D, EEF2K, EEIG1, EFCAB7, EFL1,
EFNA1, EGFL7, EGR1, EHD2, EID1, EIF1B, EIF2B3, EIF2B5, EIF4A2, EIF4E2, EIF4EBP1, EIF5B, ELF1, ELK1, ELK4, ELMO1, ELOVL5, ELOVL7, ELP2, ELP6, EML4, EMP1, ENC1, ENDOV, ENO3,
ENTPD6, ENTPD7, EP300, EPB41L4A, EPM2AIP1, EPRS1, ERCC1, ERCC4, ERCC5, ERLIN2, ESRRG, ESYT2, ETNK1, EXOC6, EXOSC7, EXTL2, EZH1, F10, F2RL3, FAF1, FAF2, FAHD1, FAIM, FAM117B, FAM120B,
FAM133B, FAM149B1, FAM171B, FAM174A, FAM181B, FAM185A, FAM76B, FANCL, FANCM, FASTKD3, FBXL14, FBXL15, FBXO10, FBXO21, FBXO22, FBXO34, FBXO36, FBXO43, FCHSD2, FEM1A, FER, FFAR1, FHIP2A, FKBP1A, FKBP3,
FLOT1, FMC1, FMN2, FMNL1, FNIP1, FOSL2, FOXB2, FOXC1, FOXJ3, FOXK2, FOXN2, FOXO1, FTH1, FUBP3, FUS, FUT7, FUT8, FYN, FYTTD1, FZD4, FZD7, GADD45G, GALK2, GALNT11, GALR3,
GANAB, GAPDHS, GARS1, GBE1, GCAT, GCC2, GCLC, GCLM, GCNT2, GCNT4, GDAP2, GDF15, GDF9, GDI2, GDPD5, GEM, GEMIN6, GET1, GGNBP1, GIGYF2, GIMAP6, GIN1, GINS3, GK5, GLE1,
GLIS2, GLRX5, GLUL, GM2A, GMIP, GMPPA, GNAQ, GNB1, GNGT2, GNL1, GNPAT, GOLGA4, GORASP2, GPATCH2, GPD2, GPR137C, GPR39, GPS2, GPX1, GRK6, GSR, GSTM1, GTF2E2, GTF2H1, GTF2H3,
GTF2H4, GTF2H5, GUF1, GYS1, H1-0, H1-1, H1-2, H1-3, H1-4, H1-5, H1-8, H2AC15, H2AX, H2BP2, H3C6, H4C14, H4C16, HAPSTR1, HARS2, HAUS2, HAVCR2, HCFC1R1, HCST, HDDC2, HDGF,
HEATR6, HES1, HEXIM2, HGFAC, HHEX, HIBCH, HIGD2A, HINT1, HIPK1, HJURP, HLA-A, HLA-DOA, HLA-E, HLTF, HM13, HMG20A, HMGA1, HMGB2, HMGXB4, HNRNPF, HNRNPH1, HNRNPL, HOOK3, HOXA5, HOXD8,
HPCA, HPS4, HPS6, HRH2, HS6ST1, HSF1, HSPA4L, HSPA5, HSPE1, HTR3A, HUWE1, HYDIN, ID1, ID3, IER2, IER3IP1, IFFO2, IFITM3, IFNAR1, IFNGR2, IFRD2, IFT140, IFT20, IFT46, IFT54,
IFT88, IGSF8, IKZF1, IL10, IL17RD, IL2RG, ILK, IMP4, IMPACT, ING1, ING3, ING5, INHA, INKA1, INSIG1, INTS4, INTS5, INTS7, INTS9, IRAK2, IRF1, IRF2, IRF2BP1, ISCU, ISG20L2,
ITCH, ITGAL, ITGB3, ITGB5, ITM2C, ITPKB, ITPR3, ITPRID2, ITSN1, IVNS1ABP, IZUMO1, JAG2, JAK2, JUN, JUND, KAT2B, KAT6A, KAT6B, KATNBL1, KAZALD1, KBTBD4, KBTBD7, KCTD11, KCTD20, KCTD9,
KDM5B, KHDC4, KIF15, KIF1C, KIFAP3, KIFC1, KIFC2, KIN, KIT, KLC4, KLF1, KLHDC10, KLHDC2, KLHL10, KLHL25, KLHL27, KLHL7, KMT2E, KMT5B, KPNA1, KPTN, KRCC1, KRT86, KYAT3, LAG3,
LANCL3, LAPTM4B, LAPTM5, LBH, LBR, LETMD1, LGALS1, LGALS9, LGTN, LHPP, LIN9, LIPT2, LIX1, LMBRD1, LMBRD2, LMF1, LMNB1, LMO2, LOC100129361, LOC101928991, LOC81691, LONP1, LPAR5, LPAR6, LPGAT1,
LRCH3, LRGUK, LRIF1, LRP11, LRP8, LRRC40, LRRC47, LRRC58, LRRC59, LRRC61, LRRC8B, LRRC8D, LRRFIP1, LRRIQ3, LRRK2, LSM2, LST1, LTA, LTA4H, LTB, LY6G6F, LY96, LYAR, LYL1, LYN,
LYPLAL1, LYRM2, LYSET, LYSMD1, LZIC, MAF1, MAFF, MAFG, MALSU1, MALT1, MAN2A1, MAN2C1, MAP1LC3B, MAP1S, MAP2K2, MAP2K7, MAP3K2, MAP3K3, MAP4, MAP4K4, MAPDA, MAPK1, MAPK11, MAPK12, MAPK1IP1L,
MAPKBP1, MAPRE2, MARCKSL1, MARK3, MARS2, MATR3, MBD2, MBLAC2, MC5R, MCL1, MCM3AP, MCOLN1, MCPH1, MDC1, MEAF6, MED23, MED28, MED29, MED4, METTL17, METTL18, METTL21A, METTL23, METTL26, METTL9,
MEX3B, MEX3C, MFSD12, MGAT1, MGAT2, MGAT5, MGST2, MIA2, MICAL1, MIEF2, MIEN1, MIER1, MINPP1, MIPEP, MIR182, MIR191, MIR219A1, MIR338, MIR345, MIR7-2, MIR760, MIR762, MIRLET7I, MKRN2, MKS1,
MLLT10, MLLT11, MMP15, MMP28, MMP9, MNT, MOB1B, MOB4, MOCS1, MOCS3, MOGS, MORC3, MORN2, MPC1, MPC2, MPG, MPND, MPO, MRE11, MRNIP, MROH1, MROH7, MRPL1, MRPL20, MRPL21,
MRPL23, MRPL28, MRPL30, MRPL38, MRPL4, MRPL44, MRPL53, MRPL57, MRPL58, MRPL9, MRPS10, MRPS15, MRPS18C, MRPS2, MRPS31, MRPS34, MRRF, MSH2, MSH6, MSL2, MTCH2, MTDH, MTF2, MTG1, MTHFD2L,
MTMR6, MTRFR, MTX2, MTX3, MUTYH, MVB12A, MVK, MX2, MXI1, MYADM, MYBBP1A, MYG1, MYH3, MYO19, MYO1F, MYO6, N4BP3, NAA20, NAA25, NAA60, NAGK, NAGLU, NANOS1, NARF, NARS2,
NBEAL1, NBN, NCAPD3, NCBP1, NCBP2, NCBP3, NCEH1, NDE1, NDFIP1, NDUFA11, NDUFA8, NDUFAF3, NDUFAF7, NDUFB3, NDUFC2, NDUFS2, NDUFS7, NDUFV2, NECAP1, NEDD8, NEK2, NEK4, NEK8, NEMP1, NEMP2,
NEU4, NEURL1B, NEURL3, NFAT5, NFATC3, NFKBIE, NFKBIL1, NHERF1, NHLRC4, NIBAN1, NIBAN3, NIPSNAP1, NIPSNAP2, NKPD1, NKTR, NME4, NMNAT3, NMT2, NOCT, NOL10, NOL7, NOL9, NOM1, NOS3, NOTCH2,
NPDC1, NPM3, NPPB, NRM, NSD2, NSL1, NT5C2, NT5DC3, NT5M, NTAN1, NTN5, NUBP1, NUDT1, NUDT5, NUFIP1, NUFIP2, NUP160, NUP205, NUP214, NUP37, NUP50, NUS1, OARD1, OBSCN, ODF2L,
ODF4, OGFOD3, OGG1, OMA1, OPA1, OPLAH, OR4E2, OR6K2, ORAI3, ORMDL1, OSBPL2, OXCT1, P2RX1, P2RX4, P2RX7, P2RY1, P2RY14, PACC1, PAFAH2, PAK1IP1, PALS2, PANK2, PAPLN, PAQR8, PARM1,
PARP4, PARP9, PBRM1, PCDH7, PCDHGC3, PCIF1, PCLAF, PCM1, PCNX4, PCSK7, PDCD7, PDCL3, PDE10A, PDE8A, PDK1, PDPK1, PDSS1, PEAK1, PEG10, PELI1, PER2, PET117, PEX1, PF4, PFDN2,
PGAM1, PGGHG, PGK1, PGP, PHAX, PHC2, PHF12, PHF20, PHLDA3, PHLPP1, PHOSPHO2, PHYH, PI16, PI4K2A, PIBF1, PICALM, PIF1, PIGC, PIGG, PIGL, PIGT, PIH1D2, PIK3C2B, PIK3R2, PIM1,
PIM2, PINX1, PIP5K1C, PITPNA, PITPNB, PKD2L2, PKDCC, PKM, PKN3, PKNOX1, PLA2G2F, PLCB3, PLCL1, PLCL2, PLD2, PLD4, PLEK, PLEKHA1, PLEKHA4, PLPP5, PLPP6, PLSCR2, PMS2, PNKP, PNN,
PNP, POC1B, POFUT3, POGLUT3, POGZ, POLR1A, POLR2E, POLR2F, POLR2H, POLR2J, POLR3B, POMC, POMP, POMT1, POP5, POR, POU4F2, PPA2, PPARD, PPDPF, PPFIBP1, PPIA, PPIB, PPIF, PPIG,
PPM1A, PPM1B, PPP1R10, PPP1R15B, PPP1R18, PPP1R21, PPP1R7, PPP2CB, PPP3CA, PPP3R1, PPP4R1, PPP4R3B, PRAG1, PRAM1, PRCP, PRDX1, PRELID1, PRKAR1A, PRKCH, PRKCQ, PRKDC, PRMT9, PRP4K, PRPF31, PRPF6,
PRRC1, PRRG2, PSAP, PSMA6, PSMB2, PSMD1, PSMD2, PSMD3, PSTK, PTAFR, PTEN, PTGER3, PTGES3L, PTGR2, PTGS1, PTGS2, PTMA, PTPMT1, PTPN21, PTPN22, PTPN7, PTPN9, PTPRN, PURB, PURG,
PUS10, PVT1, PYCR2, PYGO2, PYROXD1, PYROXD2, R3HDM1, RAB11FIP3, RAB17, RAB19, RAB1A, RAB26, RAB27A, RAB29, RAB33B, RAB34, RAB36, RAB40B, RAB5IF, RAB6A, RAB8A, RABEP2, RABGAP1, RABIF, RAD1,
RAD51B, RAMP1, RANBP2, RAP2A, RAP2B, RAPGEF1, RAPGEF6, RASAL1, RASGRP4, RASL11A, RAVER1, RBBP5, RBBP6, RBBP7, RBM10, RBM12B, RBM33, RBP2, RBPJ, RC3H1, RCAN2, RCBTB1, RCBTB2, RCN2, RCN3,
RCOR2, RDH10, RDH14, RDX, RELA, RELT, RESF1, RETREG2, REV3L, RFK, RFX7, RGL2, RGS14, RHBDD3, RHBDL3, RHOC, RHOQ, RHOT1, RHPN2, RIC1, RIN3, RINT1, RIOK2, RIPOR1, RMDN1,
RMI1, RNASE4, RNF125, RNF138, RNF139, RNF14, RNF150, RNF167, RNF43, RNF8, RNPEPL1, RNPS1, RNU11, RNU7-1, ROCK2, RPE, RPL10A, RPL27, RPL28, RPL31, RPL35A, RPL37, RPLP0, RPLP1, RPP25,
RPS18, RPS21, RPS28, RPS29, RPTOR, RRM1, RRM2, RRP9, RSL24D1, RSPH9, RSRC1, RTN4IP1, RUMY1, RUNDC1, RUNX3, RWDD2A, RXRB, S1PR4, SACK1D, SAE1, SAFB, SAR1B, SARAF, SBK1, SCAF8,
SCAI, SCAMP4, SCARNA2, SCCPDH, SDCBP, SDF4, SDHB, SEC23IP, SEH1L, SELENOO, SELENOS, SELENOT, SENP6, SEPTIN2, SEPTIN7, SERTAD1, SESN1, SESN3, SETD1A, SETD2, SF3B5, SFPQ, SFR1, SFT2D1, SFT2D3,
SGF29, SGIP1, SHISA5, SHOC2, SHROOM3, SIGMAR1, SIK3, SIKE1, SIPA1L1, SIRPA, SLC11A1, SLC15A3, SLC16A1, SLC18A1, SLC19A2, SLC1A5, SLC25A24, SLC25A41, SLC25A44, SLC26A11, SLC30A1, SLC30A4, SLC31A2, SLC35B2, SLC35D3,
SLC35F5, SLC35G1, SLC36A2, SLC38A6, SLC39A7, SLC44A4, SLC48A1, SLC52A1, SLC60A1, SLC61A1, SLC68A1, SLC7A6, SLC7A8, SLC8B1, SLC9A1, SLC9D1, SLU7, SMAD7, SMARCA2, SMC1A, SMG1, SMIM15, SMPD4, SMYD4, SNAI1,
SNAP25, SNAP29, SNAPC5, SNCB, SND1, SNHG7, SNN, SNORA16A, SNORA24, SNORD43, SNORD45C, SNORD73B, SNORD87, SNORD89, SNORD93, SNRNP200, SNRPA1, SNRPC, SNTB2, SNX15, SNX17, SNX29, SOCS1, SOCS4, SOD2,
SOS2, SOX4, SOX5, SP9, SPART, SPEG, SPG21, SPHK2, SPI1, SPRED1, SPRING1, SPSB2, SPTA1, SPTAN1, SPTBN4, SRD5A3, SREK1IP1, SRI, SRM, SRP19, SRP9, SRRM2, SRSF1, SRSF10, SRSF3,
SSBP1, SSBP4, SSRP1, ST7, STAG1, STARD3, STARD7, STAT1, STIL, STIMATE, STK16, STK4, STMN1, STN1, STOML1, STRADB, STX16, STX18, STX1A, STX1B, STX4, SUGCT, SUPT3H, SUSD6, SYNJ1,
SYPL1, TACO1, TAF13, TAF15, TAF4B, TANGO6, TAP1, TARS3, TAS1R1, TAS1R3, TBC1D1, TBC1D19, TBC1D22B, TBCC, TBCK, TBL1XR1, TBL2, TBP, TBX3, TCF4, TCP1, TCP11L2, TDG, TEAD3, TEKT2,
TERF1, TESMIN, TEX14, TFDP1, TFDP2, TFEB, TFR2, TGFB1, TGS1, THADA, THAP12, THAP6, THOC1, TIGD5, TIMCC, TIMM29, TIMM8B, TIPARP, TKT, TM2D2, TMBIM4, TMCO1, TMED10, TMED2, TMEM123,
TMEM135, TMEM164, TMEM175, TMEM176A, TMEM185B, TMEM192, TMEM243, TMEM247, TMEM266, TMEM38A, TMEM39A, TMEM43, TMEM64, TMEM70, TMEM80, TMEM88, TMX2, TNFRSF12A, TNFRSF21, TNIK, TNKS2, TNNC1, TOB1, TOMM20, TOP3B,
TOPBP1, TOR1AIP2, TOR2A, TOX4, TP53BP2, TP53INP2, TP53RK, TPD52L2, TPM4, TPP2, TRABD, TRAPPC5, TREM1, TREM2, TREML2, TRIAP1, TRIB1, TRIM11, TRIM16, TRIM17, TRIM24, TRIM26, TRIM32, TRIM35, TRIM7,
TRIM8, TRIP10, TRIP4, TRIP6, TRMT1, TRMT112, TRMT2A, TRMU, TRPV2, TRRAP, TSC2, TSC22D4, TSEN34, TSLIG1, TSLIG3B, TSPAN32, TSPAN4, TSPO, TSPYL4, TSR1, TSSK6, TTC1, TTC21A, TTC36, TTC7A,
TTL, TTLL4, TTYH2, TUBA4A, TUBB3, TUBB4A, TUBB6, TUFM, TUSC1, TUSC3, TUT4, TWNK, TXNDC2, TXNL4A, TXNL4B, TXNRD2, TYROBP, UBE2D3, UBE2F, UBE2G1, UBE2G2, UBE2J2, UBE2K, UBE2N, UBE2Q1,
UBE2R2, UBE2T, UBE3A, UBL7, UBQLN4, UBR3, UCHL5, UNC13A, UNC50, UPF3A, UQCC4, USF1, USO1, USP18, USP30, USP4, USP40, USP49, USPL1, UTP14C, UTP3, UVSSA, VAC14, VAMP1, VAMP4,
VARS1, VAV1, VAV3, VCL, VDAC1, VIM, VPS16, VPS18, VPS36, VPS37A, VPS4A, VPS52, VSTM2L, VTI1A, VTN, VWA1, WAC, WASHC4, WDCP, WDR11, WDR25, WDR36, WDR41, WDR43, WDR47,
WDR5, WDR59, WDR75, WDR76, WDR90, WIF1, WNK4, WNT6, WWOX, XBP1, XKR7, XPO1, XPO5, XRCC5, XRN1, XRN2, XRRA1, XTBD1, YARS1, YIPF4, YOD1, YPEL1, YPEL3, YWHAE, YY1,
ZBED4, ZBTB11, ZBTB12, ZBTB14, ZBTB18, ZBTB21, ZBTB41, ZBTB9, ZC3H12D, ZC3H13, ZC3H15, ZC3H4, ZC3H6, ZC3H7A, ZC3H7B, ZCCHC2, ZCCHC8, ZCWPW1, ZFP1, ZFP28, ZFP3, ZFP36L2, ZFP57, ZGPAT, ZHX2,
ZMAT5, ZMIZ1, ZMYM2, ZMYM6, ZNF12, ZNF148, ZNF174, ZNF180, ZNF202, ZNF267, ZNF274, ZNF280B, ZNF280D, ZNF281, ZNF282, ZNF32, ZNF341, ZNF382, ZNF398, ZNF428, ZNF462, ZNF48, ZNF512B, ZNF519, ZNF592,
ZNF623, ZNF638, ZNF639, ZNF655, ZNF711, ZNF76, ZNF771, ZNF777, ZNF839, ZNF846, ZNHIT2, ZNRF1, ZNRF2, ZSCAN10, ZSCAN21, ZSCAN26, ZWINT, ZYX
